voltage-gated potassium channel activity involved in atrial cardiac muscle cell action potential repolarization
Mus musculus, Gene Ontology annotations

Enables the transmembrane transfer of a potassium ion by a voltage-gated channel through the plasma membrane of an atrial cardiomyocyte contributing to the repolarization phase of an action potential. A voltage-gated channel is a channel whose open state is dependent on the voltage across the membrane in which it is embedded.

Identifier: GO:0086089
Synonyms: voltage-gated potassium channel activity involved in atrial cardiomyocyte action potential repolarization
Parent terms: is a voltage-gated potassium channel activity involved in cardiac muscle cell action potential repolarization
Aspect: molecular function
Evidence codes: IBA biological aspect of ancestor; IEA electronic annotation; ISO sequence orthology

Genes annotated directly (3):
- Kcnj5 (potassium inwardly-rectifying channel, subfamily J, member 5): enables, IEA; ISO
- Kcnq1 (potassium voltage-gated channel, subfamily Q, member 1): enables, IBA; IEA; ISO
- Kcna5 (potassium voltage-gated channel, shaker-related subfamily, member 5): enables, IEA; ISO
